Organism: Homo sapiens
Source: HGNC gene groups

Members (8):
MIR106A, MIR106B, MIR17, MIR18A, MIR18B, MIR20A, MIR20B, MIR93

Gene group: MicroRNA MIR17 family
References: PMID:15136036, PMID:24212931.
Identifier: HGNC group 1703
Parent terms: subgroup of MicroRNAs (MIR)
